# Doxorubicin induced cardiomyopathy

Organism: Homo sapiens
Source: Enrichr library Rare Diseases AutoRIF Gene Lists
Set type: genes associated with a disease
Resource: https://amp.pharm.mssm.edu/geneshot/

Genes (129):
ACE ACE2 ADAM10 ADM ADRB1 ADRB2 AKT1 ALK ANG ANKRD1 ARC ATG7 ATM ATP2A2 ATR BAD BAX BCL2 BCL2L1 BID BIRC5 BOLL C2 C6 CA2
CASP3 CASP8 CCL2 CCL7 CCR2 CD14 CD4 CD68 CDKN1A CSF3R CST3 CTRL CTSB CXCL12 CXCR4 CYP2E1 DNM1L E2F1 EBP EFS EMB EPHX1 EPO EPOR ERBB2
ERBB4 FADD FAS FIS1 FOS GAN GATA4 GK GPT GPX1 GSK3B HEBP1 HGF HIF1A HMOX1 HSF1 HSPB1 ILK KIT KY LOX LPO LUM MAL MAP2K1
MARCO MFN2 MIF MMP9 MOG MSC MTOR MYC NFE2L2 NKX2-5 NOS2 NOS3 NQO1 NRF1 NRG1 PDE5A PGC PI3 POR PPARGC1A PTEN PTGS1 PTGS2 REN RGS6
RHO RHOA RYR1 RYR2 RYR3 SIRT1 SIRT3 SMAD2 SMAD3 SPP1 SRI SST STAT3 STS TERT TFAM TFEB TFG TG TGFB1 TLR2 TLR4 TNF TOP2A TPO
VIP VIT VWF XRCC1
